neurotransmitter receptor transport to postsynaptic membrane
Xenopus tropicalis, Gene Ontology annotations

The directed movement of neurotransmitter receptor to the postsynaptic membrane in transport vesicles.

Identifier: GO:0098969
Parent terms: is a receptor localization to synapse; is a neurotransmitter receptor transport to plasma membrane; is a regulation of postsynaptic membrane neurotransmitter receptor levels; is a protein localization to postsynaptic membrane; is a establishment of protein localization to postsynaptic membrane
Child terms with annotated genes: neurotransmitter receptor transport, endosome to postsynaptic membrane (7); exocytic insertion of neurotransmitter receptor to postsynaptic membrane (1)
Aspect: biological process
Evidence codes: IBA biological aspect of ancestor

Genes annotated directly: involved in, IBA (4):
rab8a, rab27a, rab27b, rab23

Further genes annotated to more specific terms (8):
grip2, erbin, lrrc1, lrrc7, scrib, grip1, rab11a, stx3
